Organism: Homo sapiens
Source: Enrichr library Rare Diseases AutoRIF Gene Lists
Set type: genes associated with a disease
Resource: https://amp.pharm.mssm.edu/geneshot/

Genes (110):
- ABO (ABO, alpha 1-3-N-acetylgalactosaminyltransferase and alpha 1-3-galactosyltransferase)
- ACE (angiotensin I converting enzyme)
- ACR (acrosin)
- ADA (adenosine deaminase)
- AGA (aspartylglucosaminidase)
- BAD (BCL2 associated agonist of cell death)
- BCR (BCR activator of RhoGEF and GTPase)
- BTK (Bruton tyrosine kinase)
- C2 (complement C2)
- C3 (complement C3)
- C5 (complement C5)
- C7 (complement C7)
- CA2 (carbonic anhydrase 2)
- CAPS (calcyphosine)
- CAPS2 (calcyphosine 2)
- CARD9 (caspase recruitment domain family member 9)
- CASP1 (caspase 1)
- CASP3 (caspase 3)
- CCL2 (C-C motif chemokine ligand 2)
- CCL3 (C-C motif chemokine ligand 3)
- CCL4 (C-C motif chemokine ligand 4)
- CCL5 (C-C motif chemokine ligand 5)
- CCR5 (C-C motif chemokine receptor 5)
- CD14 (CD14 molecule)
- CD19 (CD19 molecule)
- CD1A (CD1a molecule)
- CD27 (CD27 molecule)
- CD28 (CD28 molecule)
- CD34 (CD34 molecule)
- CD4 (CD4 molecule)
- CD40 (CD40 molecule)
- CD68 (CD68 molecule)
- CD80 (CD80 molecule)
- CD86 (CD86 molecule)
- CR1 (complement C3b/C4b receptor 1 (Knops blood group))
- CRP (C-reactive protein)
- CSF3R (colony stimulating factor 3 receptor)
- CTLA4 (cytotoxic T-lymphocyte associated protein 4)
- CYBA (cytochrome b-245 alpha chain)
- CYBB (cytochrome b-245 beta chain)
- DMD (dystrophin)
- DOCK8 (dedicator of cytokinesis 8)
- DUOX1 (dual oxidase 1)
- DUOX2 (dual oxidase 2)
- FAS (Fas cell surface death receptor)
- FASLG (Fas ligand)
- FOXP3 (forkhead box P3)
- G6PD (glucose-6-phosphate dehydrogenase)
- GAL (galanin and GMAP prepropeptide)
- GCA (grancalcin)
- GPI (glucose-6-phosphate isomerase)
- HLA-B (major histocompatibility complex, class I, B)
- HLA-DPB1 (major histocompatibility complex, class II, DP beta 1)
- HLA-DQB1 (major histocompatibility complex, class II, DQ beta 1)
- HLA-DRB1 (major histocompatibility complex, class II, DR beta 1)
- HP (haptoglobin)
- ICAM1 (intercellular adhesion molecule 1)
- ICOS (inducible T cell costimulator)
- IL10 (interleukin 10)
- IL17C (interleukin 17C)
- IL18 (interleukin 18)
- IL2RG (interleukin 2 receptor subunit gamma)
- IL6 (interleukin 6)
- ITCH (itchy E3 ubiquitin protein ligase)
- KIT (KIT proto-oncogene, receptor tyrosine kinase)
- KY (kyphoscoliosis peptidase)
- LEPR (leptin receptor)
- MAL (mal, T cell differentiation protein (MAL blood group))
- MECOM (MDS1 and EVI1 complex locus)
- MPO (myeloperoxidase)
- MSC (musculin)
- MYD88 (MYD88 innate immune signal transduction adaptor)
- NCF1 (neutrophil cytosolic factor 1)
- NCF2 (neutrophil cytosolic factor 2)
- NCF4 (neutrophil cytosolic factor 4)
- NLRP3 (NLR family pyrin domain containing 3)
- NOD2 (nucleotide binding oligomerization domain containing 2)
- NODAL (nodal growth differentiation factor)
- NOS2 (nitric oxide synthase 2)
- NOX1 (NADPH oxidase 1)
- NOX4 (NADPH oxidase 4)
- NTM (neurotrimin)
- OTC (ornithine transcarbamylase)
- PAM (peptidylglycine alpha-amidating monooxygenase)
- PGD (phosphogluconate dehydrogenase)
- PIP (prolactin induced protein)
- POLE (DNA polymerase epsilon, catalytic subunit)
- PTGS2 (prostaglandin-endoperoxide synthase 2)
- PTH (parathyroid hormone)
- RAC1 (Rac family small GTPase 1)
- RAC2 (Rac family small GTPase 2)
- RAG1 (recombination activating 1)
- RAG2 (recombination activating 2)
- REN (renin)
- RHO (rhodopsin)
- SCT (secretin)
- SRC (SRC proto-oncogene, non-receptor tyrosine kinase)
- SRI (sorcin)
- STAT1 (signal transducer and activator of transcription 1)
- STAT3 (signal transducer and activator of transcription 3)
- SYK (spleen associated tyrosine kinase)
- TAP2 (transporter 2, ATP binding cassette subfamily B member)
- TLR2 (toll like receptor 2)
- TLR4 (toll like receptor 4)
- TLR9 (toll like receptor 9)
- TNF (tumor necrosis factor)
- TUB (TUB bipartite transcription factor)
- TYR (tyrosinase)
- XG (Xg glycoprotein (Xg blood group))
- XK (X-linked Kx blood group antigen, Kell and VPS13A binding protein)

Gene set: Chronic granulomatous disease
